GO term: postsynaptic neurotransmitter receptor activity
Species: Macaca mulatta
Database: Gene Ontology annotations
Description: Neurotransmitter receptor activity occurring in the postsynaptic membrane during synaptic transmission.
Identifier: GO:0098960
Synonyms: neurotransmitter receptor activity involved in chemical synaptic transmission
Parent terms: is a neurotransmitter receptor activity
Child terms with annotated genes: dopamine neurotransmitter receptor activity (5); acetylcholine receptor activity (18); acetylcholine-gated monoatomic cation-selective channel activity (17)
Aspect: molecular function
Evidence codes: IEA electronic annotation

Genes annotated directly: enables, IEA (4):
CHRNA1, CHRNA5, CHRNE, CHRNG

Further genes annotated to more specific terms (24):
ANXA9 CHRM1 CHRM2 CHRM3 CHRM4 CHRM5 CHRNA10 CHRNA2 CHRNA3 CHRNA4 CHRNA6 CHRNA7 CHRNA9 CHRNB1 CHRNB2 CHRNB3 CHRNB4 CHRND DRD1 DRD2 DRD3 DRD4 DRD5 LOC719678
